Relations of Homo sapiens AP2S1 in curated interaction databases, through Pathway Commons

AP2S1 interacts with AAGAB (IntAct/BioGRID) [PMID 25416956, 26186194, 28514442, 29892012, 31353312, 32296183 and 2 more]; AAK1 (IntAct/BioGRID) [PMID 28514442, 33961781, 35271311, 36736316]; AGO2 (BioGRID) [PMID 25681748]; AMPH (IntAct/BioGRID) [PMID 28514442, 33961781]; AP1B1 (IntAct/BioGRID) [PMID 28514442, 33961781]; AP1G1 (BioGRID) [PMID 7593184]; AP2A1 (IntAct/BioGRID/HPRD) [PMID 7593184, 26344197, 28514442, 31353312, 33961781, 35271311]; AP2A2 (IntAct/BioGRID) [PMID 26344197, 28514442, 33961781, 35271311]; AP2B1 (IntAct/BioGRID/HPRD) [PMID 12086608, 26344197, 28514442, 33961781, 34079125, 35271311]; AP2M1 (IntAct/BioGRID) [PMID 19380743, 24189400, 26186194, 26344197, 28514442, 33961781 and 1 more]; ARFGAP1 (IntAct/BioGRID) [PMID 28514442, 33961781]; ARHGAP18 (BioGRID) [PMID 35271311]; ARHGEF1 (BioGRID) [PMID 33961781]; ATG16L1 (BioGRID) [PMID 37689310]; BCAR1 (IntAct) [PMID 28007913]; BMI1 (IntAct/BioGRID) [PMID 34316702]; BMP2K (IntAct/BioGRID) [PMID 28514442, 33961781, 35271311, 36736316]; BSG (BioGRID) [PMID 34709727]; C10orf88 (BioGRID) [PMID 33961781]; CCDC32 (IntAct/BioGRID) [PMID 28514442, 33961781, 35271311]; CEP128 (IntAct/BioGRID) [PMID 26638075]; CETN2 (IntAct/BioGRID) [PMID 26638075]; CFTR (IntAct) [PMID 31324722]; CLTA (BioGRID) [PMID 35271311]; CLTB (IntAct/BioGRID) [PMID 26496610].
AP2S1 interacts with CRIPTO (IntAct/BioGRID) [PMID 21988832]; CUL3 (BioGRID) [PMID 35563538]; CUL9 (BioGRID) [PMID 31343991]; DCAF11 (BioGRID) [PMID 37689310]; DNAJC5 (IntAct/BioGRID) [PMID 29997244]; DVL2 (BioGRID) [PMID 31340145, 36398662]; EGFR (IntAct/BioGRID) [PMID 12577067, 24189400, 24797263, 25754235, 35384245]; EPHA2 (BioGRID) [PMID 23874206]; EPS15 (IntAct/BioGRID) [PMID 19380743, 28514442, 33961781, 35271311]; EPS15L1 (IntAct/BioGRID) [PMID 28514442, 33961781, 35271311]; ESR1 (IntAct/BioGRID) [PMID 31527615, 34591612]; ESR2 (BioGRID) [PMID 29509190]; FCHO2 (IntAct/BioGRID) [PMID 28514442, 33961781, 35271311]; FOXA1 (BioGRID) [PMID 30572598]; GPBP1L1 (IntAct/BioGRID) [PMID 28514442, 33961781]; GRB2 (IntAct/BioGRID) [PMID 12577067]; H1-5 (BioGRID) [PMID 35271311]; HDAC6 (BioGRID) [PMID 35676659]; HNF4A (BIND) [PMID 14988562]; HNRNPA2B1 (BioGRID) [PMID 35271311]; IFITM1 (BioGRID) [PMID 34709727]; IKBIP (IntAct/BioGRID) [PMID 28514442]; INSYN1 (BioGRID) [PMID 33961781]; ITGA4 (BioGRID) [PMID 22623428]; ITSN1 (IntAct/BioGRID) [PMID 28514442, 33961781, 35271311].
AP2S1 interacts with ITSN2 (IntAct/BioGRID) [PMID 28514442]; JUN (IntAct) [PMID 25609649]; KHK (BioGRID) [PMID 17353931]; KIF14 (BioGRID) [PMID 31586073]; LAMTOR3 (BioGRID) [PMID 35831314]; MANF (BioGRID) [PMID 33961781]; MAPK6 (IntAct/BioGRID) [PMID 26972000]; MAPT (IntAct) [PMID 35063084]; MIB1 (BioGRID) [PMID 31462741]; MYC (BioGRID) [PMID 29467282]; MYO6 (IntAct/BioGRID) [PMID 29467281]; NAA25 (BioGRID) [PMID 33961781]; NECAP1 (BioGRID) [PMID 35271311]; NECAP2 (IntAct/BioGRID) [PMID 26186194, 28514442, 33961781, 35271311]; NUMB (IntAct) [PMID 23211419]; NUPR1 (BioGRID) [PMID 32780723]; OCRL (IntAct/BioGRID) [PMID 27173435]; PAICS (BioGRID) [PMID 35271311]; PAK5 (BioGRID) [PMID 17353931]; PLCB3 (BioGRID) [PMID 33961781]; POLQ (BioGRID) [PMID 17353931]; PRKN (BioGRID) [PMID 35256949]; RAB25 (BioGRID) [PMID 17353931]; RAF1 (BioGRID) [PMID 36244648]; RALBP1 (IntAct/BioGRID) [PMID 28514442, 33961781, 35271311].
AP2S1 interacts with RAN (BioGRID) [PMID 35271311]; RECQL4 (BioGRID) [PMID 29229926]; REPS1 (IntAct/BioGRID) [PMID 28514442, 33961781]; RNF11 (BioGRID) [PMID 23751493]; RNF4 (BioGRID) [PMID 29180619]; RNF41 (BioGRID) [PMID 29560723]; RUNDC3A (IntAct/BioGRID) [PMID 28514442, 33961781]; SGIP1 (BioGRID) [PMID 33961781]; SHC1 (IntAct/BioGRID) [PMID 31980649]; SNCA (BioGRID) [PMID 36634849]; SNX9 (BioGRID) [PMID 33961781]; STON2 (IntAct/BioGRID) [PMID 28514442, 33961781]; TMEM17 (IntAct/BioGRID) [PMID 26638075]; TNF (BioGRID) [PMID 27545878]; TOP3B (BioGRID) [PMID 35748872]; UBB (IntAct/BioGRID) [PMID 28514442, 33961781]; UBC (BioGRID) [PMID 28190767]; UBQLN2 (BioGRID) [PMID 33277362]; UQCC1 (BioGRID) [PMID 33961781]; UTP25 (BioGRID) [PMID 26472760]; VCAM1 (IntAct/BioGRID) [PMID 19738201, 22623428]; WIPI2 (BioGRID) [PMID 30340022]; ZCCHC10 (BioGRID) [PMID 33961781]; ZCCHC3 (BioGRID) [PMID 35831314]; ZDHHC5 (IntAct) [PMID 31402609].
AP2S1 is in a complex with AP2A1 (IntAct) [PMID 10611976, 14681455, 29184887, 31671891]; AP2A2 (IntAct) [PMID 10611976, 14681455, 29184887, 31671891]; AP2B1 (IntAct) [PMID 10611976, 14681455, 29184887, 31671891]; AP2M1 (IntAct) [PMID 10611976, 14681455, 29184887, 31671891].